# negative regulation of insulin secretion involved in cellular response to glucose stimulus

Organism: Mus musculus
Source: Gene Ontology annotations
Aspect: biological process
Evidence codes: IDA direct assay; IEA electronic annotation; IMP mutant phenotype; ISO sequence orthology; ISS sequence or structural similarity

Any process that decreases the frequency, rate or extent of the regulated release of insulin that contributes to the response of a cell to glucose.

Genes annotated directly (7):
- Epha5 (Eph receptor A5): involved in, IDA PMID:17448994
- Fkbp1b (FK506 binding protein 1b): acts upstream of or within, IMP (negatively regulates insulin secretion involved in cellular response to glucose stimulus) PMID:19805579
- Klf7 (Kruppel-like transcription factor 7 (ubiquitous)): involved in, ISS; IEA; ISO
- Mup1 (major urinary protein 1): involved in, IDA PMID:19336396
- Ndufaf2 (NADH:ubiquinone oxidoreductase complex assembly factor 2): acts upstream of or within, IMP PMID:22587331
- Nmur1 (neuromedin U receptor 1): involved in, IDA (occurs in type B pancreatic cell) PMID:33857254
- Pim3 (Pim3, proto-oncogene, serine/threonine kinase): involved in, IMP PMID:21099329

Genes annotated directly: involved in, ISS (5):
Mup11, Mup2, Mup3, Mup4, Mup5

Genes annotated directly: involved in, ISO (10):
Eny2 Map4k4 Pde8b Pde1c Ptpmt1 Crhr2 Pde4c Hmgcr Nmu Pde3b

Genes annotated directly: involved in, ISO; IEA (4):
Adra2a, Jagn1, Tbc1d1, Ucp2

Identifier: GO:0061179
Synonyms: negative regulation of insulin secretion involved in cellular response to glucose
Parent terms: is a negative regulation of insulin secretion; is a negative regulation of response to stimulus; is a regulation of insulin secretion involved in cellular response to glucose stimulus
Regulates: negatively regulates insulin secretion involved in cellular response to glucose stimulus
